Organism: Homo sapiens
Source: CellMarker 2.0
Tissue: Undefined
Condition: normal

Marker genes (3):
- AQP5 (aquaporin 5): experiment (PMID 23376055)
- E-cadherin: experiment (PMID 23376055)
- TJP1 (tight junction protein 1): reported as ZO-1; experiment (PMID 23376055)

Cell type: Type I pneumocyte, Undefined
Cell Ontology: CL:0002062
Papers: Roles of p38 MAPK and JNK in TGF-beta1-induced human alveolar epithelial to mesenchymal transition. Archives of medical research 2013 (PMID 23376055)
